Skin
Rattus norvegicus, miEAA, Published expressed tissue mature

microRNAs (277):
rno-miR-3593-3p, rno-let-7a-5p, rno-miR-133b-3p, rno-miR-34b-5p, rno-miR-27a-3p, rno-miR-221-3p, rno-miR-328a-3p, rno-miR-342-3p, rno-miR-652-3p, rno-miR-192-5p, rno-miR-30d-5p, rno-let-7b-3p, rno-miR-3573-3p, rno-miR-433-5p, rno-miR-186-5p, rno-miR-30b-3p, rno-miR-128-3p, rno-miR-181c-5p, rno-miR-598-3p, rno-miR-675-3p, rno-miR-7a-1-3p, rno-miR-340-3p, rno-miR-511-3p, rno-miR-3562, rno-miR-379-5p,
rno-miR-299a-5p, rno-miR-296-5p, rno-miR-212-3p, rno-miR-195-5p, rno-miR-29a-3p, rno-miR-674-3p, rno-miR-206-3p, rno-miR-329-3p, rno-miR-22-3p, rno-miR-200a-3p, rno-miR-199a-3p, rno-miR-181a-5p, rno-miR-33-5p, rno-miR-532-5p, rno-miR-872-5p, rno-miR-10b-3p, rno-miR-136-5p, rno-miR-127-5p, rno-miR-3559-5p, rno-miR-92a-3p, rno-miR-301a-3p, rno-miR-376c-3p, rno-miR-3549, rno-miR-28-5p, rno-miR-141-3p,
rno-miR-106b-5p, rno-miR-376a-3p, rno-miR-484, rno-miR-327, rno-miR-139-3p, rno-miR-3588, rno-miR-134-5p, rno-miR-10b-5p, rno-miR-3558-3p, rno-miR-99a-3p, rno-miR-30a-5p, rno-miR-21-5p, rno-miR-10a-5p, rno-miR-652-5p, rno-miR-99a-5p, rno-miR-98-5p, rno-miR-93-5p, rno-miR-497-5p, rno-miR-1224, rno-miR-99b-5p, rno-miR-154-5p, rno-miR-202-3p, rno-miR-100-5p, rno-miR-20a-3p, rno-miR-370-3p,
rno-miR-300-3p, rno-miR-199a-5p, rno-miR-30e-5p, rno-miR-26b-5p, rno-miR-222-3p, rno-miR-466b-2-3p, rno-miR-592, rno-miR-322-3p, rno-miR-19b-3p, rno-miR-214-3p, rno-miR-338-3p, rno-miR-122-5p, rno-miR-7b, rno-miR-1-3p, rno-miR-30c-5p, rno-miR-30c-2-3p, rno-miR-142-3p, rno-miR-20b-5p, rno-miR-494-3p, rno-miR-15b-5p, rno-miR-3564, rno-miR-3547, rno-miR-678, rno-miR-500-3p, rno-miR-423-5p,
rno-miR-541-5p, rno-miR-421-3p, rno-miR-146b-5p, rno-miR-539-5p, rno-miR-133c, rno-miR-345-3p, rno-miR-34a-5p, rno-miR-362-5p, rno-miR-320-3p, rno-miR-127-3p, rno-miR-223-3p, rno-miR-24-2-5p, rno-miR-138-2-3p, rno-miR-92b-3p, rno-miR-466b-3p, rno-miR-3085, rno-miR-290, rno-miR-324-3p, rno-miR-409a-5p, rno-miR-505-5p, rno-miR-205, rno-miR-376b-5p, rno-miR-218a-5p, rno-miR-505-3p, rno-miR-3557-3p,
rno-miR-211-5p, rno-miR-140-5p, rno-miR-362-3p, rno-miR-1188-5p, rno-miR-150-3p, rno-miR-196a-5p, rno-miR-874-3p, rno-miR-1188-3p, rno-miR-380-3p, rno-miR-324-5p, rno-miR-133a-3p, rno-let-7i, rno-miR-382-5p, rno-miR-499-5p, rno-miR-7a-5p, rno-miR-18a-5p, rno-miR-411-3p, rno-miR-483-5p, rno-let-7f-5p, rno-let-7a-1-3p, rno-miR-429, rno-miR-125a-5p, rno-miR-135b-5p, rno-miR-369-5p, rno-miR-133a-5p,
rno-miR-376b-3p, rno-miR-193a-5p, rno-miR-142-5p, rno-miR-431, rno-miR-193a-3p, rno-let-7d-3p, rno-miR-139-5p, rno-miR-2985, rno-miR-34c-5p, rno-miR-702-3p, rno-miR-211-3p, rno-miR-181a-1-3p, rno-miR-487b-3p, rno-miR-19a-3p, rno-miR-30b-5p, rno-miR-130b-3p, rno-miR-150-5p, rno-miR-378a-5p, rno-miR-188-5p, rno-miR-877, rno-miR-27b-3p, rno-miR-374-5p, rno-miR-143-3p, rno-miR-196b-5p, rno-miR-347,
rno-miR-434-5p, rno-miR-154-3p, rno-miR-26a-5p, rno-miR-145-5p, rno-miR-200c-3p, rno-miR-31a-3p, rno-let-7d, rno-miR-29a-5p, rno-miR-20a-5p, rno-miR-335, rno-miR-16-5p, rno-miR-672-5p, rno-miR-30a-3p, rno-let-7b, rno-miR-204-5p, rno-miR-31a-5p, rno-miR-101b-3p, rno-miR-30e-3p, rno-miR-337-3p, rno-let-7c-5p, rno-miR-25-3p, rno-miR-340-5p, rno-miR-181b-5p, rno-miR-196c-5p, rno-miR-542-3p,
rno-miR-203a-3p, rno-miR-23a-5p, rno-miR-210-3p, rno-miR-130a-3p, rno-miR-495, rno-miR-1249, rno-miR-455-5p, rno-miR-411-5p, rno-miR-190a-5p, rno-miR-1949, rno-miR-328a-5p, rno-miR-23b-3p, rno-miR-23a-3p, rno-miR-181d-5p, rno-miR-219a-5p, rno-miR-337-5p, rno-miR-101a-3p, rno-miR-99b-3p, rno-miR-503-5p, rno-miR-381-3p, rno-miR-191a-3p, rno-miR-352, rno-miR-182, rno-miR-17-5p, rno-miR-434-3p,
rno-miR-185-5p, rno-miR-125a-3p, rno-miR-24-3p, rno-miR-126a-5p, rno-miR-582-5p, rno-miR-29c-5p, rno-miR-125b-5p, rno-let-7e, rno-miR-126a-3p, rno-miR-361-5p, rno-miR-496-3p, rno-miR-152-3p, rno-miR-345-5p, rno-miR-136-3p, rno-miR-341, rno-miR-542-5p, rno-miR-322-5p, rno-miR-3584-5p, rno-miR-22-5p, rno-miR-129-1-3p, rno-miR-450a-5p, rno-miR-151-5p, rno-miR-103-3p, rno-miR-183-5p, rno-miR-365-3p,
rno-miR-140-3p, rno-miR-3544, rno-miR-425-5p, rno-miR-664-3p, rno-miR-29c-3p, rno-miR-326-3p, rno-miR-148b-3p, rno-miR-1-5p, rno-miR-410-3p, rno-miR-667-3p, rno-miR-331-3p, rno-miR-200b-5p, rno-miR-483-3p, rno-miR-224-5p, rno-miR-455-3p, rno-miR-582-3p, rno-miR-29b-3p, rno-miR-96-5p, rno-miR-466b-5p, rno-miR-146a-5p, rno-miR-200b-3p, rno-miR-532-3p, rno-miR-378a-3p, rno-miR-451-5p, rno-miR-409a-3p,
rno-miR-107-3p, rno-miR-129-2-3p
